Set: granular component
Species: Homo sapiens
Database: Harmonizome dataset COMPARTMENTS Text-mining Protein Localization Evidence Scores
Description: A structure found in the nucleolus, which contains nearly completed preribosomal particles destined for the cytoplasm. (Gene Ontology, GO_0001652)
Set type: cellular component
Association: protein-cellular component associations from automated text-mining of biomedical literature
Measurement: association by text-mining

Genes (78):
FBLL1 NUCLEOLIN WDR46 DCAF13 NPM1 NOL10 URB2 WDR43 PANK3 TBL3 UTP15 RRP1B NOL7 RABL6 SENP5 NPB UTP18 COIL SURF4 UTP4 RIOX2 P3H4 SURF6 UBTF RPL7P32
DNTT DDX56 NOP2 PANK2 NAT10 TOP1 SCYL1 SENP3 POLI EBNA1BP2 SRSF2 CA4 NOP56 MAFG RPS10 CA3 CA1 PGLYRP1 SP3 TNR PNN RNASE2 PRIMA1 PF4 RPL7
BCAN NCAN ILF3 DDX21 PTPRZ1 PRMT5 WT1 FUT3 UBA52 MDK SURF1 GAST EPX CDKN2A CA2 GZMA AIRE SUMO1 NFE2 SUMO3 CFH SUMO2 FMR1 CSH1 RNASE3
HPSE TIA1 ITGA2
